GO term: actin filament
Species: Sus scrofa
Database: Gene Ontology annotations
Description: A filamentous structure formed of a two-stranded helical polymer of the protein actin and associated proteins. Actin filaments are a major component of the contractile apparatus of skeletal muscle and the microfilaments of the cytoskeleton of eukaryotic cells. The filaments, comprising polymerized globular actin molecules, appear as flexible structures with a diameter of 5-9 nm. They are organized into a variety of linear bundles, two-dimensional networks, and three dimensional gels. In the cytoskeleton they are most highly concentrated in the cortex of the cell just beneath the plasma membrane.
Identifier: GO:0005884
Synonyms: microfilament
Parent terms: is a polymeric cytoskeletal fiber; part of actin cytoskeleton
Child terms with annotated genes: filamentous actin (22)
Aspect: cellular component
Evidence codes: IBA biological aspect of ancestor; IEA electronic annotation; IMP mutant phenotype; ISS sequence or structural similarity

Genes annotated directly (10):
- ACTA1 (actin alpha 1, skeletal muscle): located in, ISS
- CD2AP (CD2 associated protein): is active in, IEA
- MYO6 (myosin VI): located in, IMP PMID:12857860
- LIMA1 (LIM domain and actin binding 1): located in, IEA; ISS
- AIF1 (allograft inflammatory factor 1): colocalizes with, IBA; ISS
- CTTN (cortactin): colocalizes with, IBA; IEA
- MYO9B (myosin IXB): is active in, IBA | located in, IEA
- POF1B (POF1B actin binding protein): is active in, IBA | located in, IEA
- CORO1A (coronin 1A): is active in, IBA | located in, IEA
- KEAP1 (kelch like ECH associated protein 1): part of, IEA

Genes annotated directly: is active in, IBA (22):
CORO6, DIAPH1, MYO9A, TPM1, AFAP1, PLS1, LCP1, TPM3, CORO2A, ACTL8, ACTE1, CORO1C, TPM2, ACTBL2, TWF2, FHDC1, CORO2B, PLS3, ACTB, DIAPH2, DIAPH3, TPM4

Genes annotated directly: located in, IEA (26):
ACKR2, ACTC1, ACTG1, AMOT, APC2, AVIL, DMTN, EZR, FMN1, FYN, GDPD2, GJB6, LMOD2, LUZP1, MARK2, MISP, MYO1B, PALLD, SH2B2, SHROOM4, SRC, TMOD1, VPS11, VPS18, WAS,
WHRN

Genes annotated directly: colocalizes with, IEA (8):
AIF1L, ANXA1, DNAJA3, GAS2L2, HCK, MYO5A, TEK, TSC1

Genes annotated directly: colocalizes with, IBA (4):
COTL1 DBNL HCLS1 RSL1D1

Further genes annotated to more specific terms (18):
- CARMIL1 (capping protein regulator and myosin 1 linker 1)
- DUSP22 (dual specificity phosphatase 22)
- JAM3 (junctional adhesion molecule 3)
- KPTN (kaptin, actin binding protein)
- MYO18B (myosin XVIIIB)
- MYO1A (myosin IA)
- MYO1C (myosin IC)
- NCKAP1 (NCK associated protein 1)
- PDLIM1 (PDZ and LIM domain 1)
- PDLIM2 (PDZ and LIM domain 2)
- PDLIM3 (PDZ and LIM domain 3)
- PDLIM4 (PDZ and LIM domain 4)
- PDLIM5 (PDZ and LIM domain 5)
- PDLIM7 (PDZ and LIM domain 7)
- RAC3 (Rac family small GTPase 3)
- SPECC1 (sperm antigen with calponin homology and coiled-coil domains 1)
- SPECC1L (sperm antigen with calponin homology and coiled-coil domains 1 like)
- TMSB15C (thymosin beta 15C)
